Organism: Homo sapiens
Source: SynGO expert annotations, shown on human orthologs

Genes annotated directly (5):
- ACTN1 (actinin alpha 1): (Intact tissue, Cultured neurons, Cell-free system, RNAi / shRNA, Over-expression, Confocal, IP + WB/MSMS) PMID 29429936
- DNM3 (dynamin 3): (Cultured neurons, Over-expression, Confocal) PMID 17880892
- HOMER1 (homer scaffold protein 1): (Cultured neurons, Over-expression, Confocal) PMID 17880892
- SEPTIN7 (septin 7): (Intact tissue, Cultured neurons, Over-expression, Antagonist / agonist, Confocal, IP + WB/MSMS) PMID 28065648
- SPTBN2 (spectrin beta, non-erythrocytic 2): (Intact tissue, Cultured neurons, RNAi / shRNA, Antibody, Electron Microscopy, Confocal, Whole-cell patch clamp) PMID 28576936

Further genes annotated to more specific terms (24):
- ACTN2 (actinin alpha 2)
- INA (internexin neuronal intermediate filament protein alpha)
- TANC2 (tetratricopeptide repeat, ankyrin repeat and coiled-coil containing 2)
- DBNL (drebrin like)
- SHANK1 (SH3 and multiple ankyrin repeat domains 1)
- GIT1 (GIT ArfGAP 1)
- SHANK2 (SH3 and multiple ankyrin repeat domains 2)
- MAGI2 (membrane associated guanylate kinase, WW and PDZ domain containing 2)
- SHANK3 (SH3 and multiple ankyrin repeat domains 3)
- DLG4 (discs large MAGUK scaffold protein 4)
- CTNND2 (catenin delta 2)
- CAMK2B (calcium/calmodulin dependent protein kinase II beta)
- ACTG1 (actin gamma 1)
- DLGAP1 (DLG associated protein 1)
- DLG3 (discs large MAGUK scaffold protein 3)
- ACTN4 (actinin alpha 4)
- PPFIA2 (PPFI scaffold protein A2)
- NEFH (neurofilament heavy chain)
- NEFL (neurofilament light chain)
- DLG2 (discs large MAGUK scaffold protein 2)
- DLG1 (discs large MAGUK scaffold protein 1)
- RAPSN (receptor associated protein of the synapse)
- MPP2 (MAGUK p55 scaffold protein 2)
- ACTB (actin beta)

Synaptic term: structural constituent of postsynapse
Identifier: GO:0099186
Parent terms: under structural constituent of synapse
Child terms with annotated genes: structural constituent of postsynaptic actin cytoskeleton (6); structural constituent of postsynaptic intermediate filament cytoskeleton (3); structural constituent of postsynaptic specialization (3); structural constituent of postsynaptic density (13)
